PMC8797064-CTM2-12-e692-s001.xlsx-Pairs Down-Reg miRNA-gene-Gene Name
Homo sapiens, Enrichr library Rummagene signatures

Study: PMC8797064
Set type: gene sets mined from supplementary tables of open-access papers
Resource: https://rummagene.com/

Labelled down (68):
KCNK13, HLX, ST14, SLC36A1, LAIR2, IL10RA, F2RL3, ESRRB, NDUFB5, ASCL2, CXCR4, MT2A, RHBDF2, PARVG, NPC1L1, MAFF, LRRC34, USPL1, MT1X, SESN2, CREBBP, AGTR1, SCIN, IRAK2, EBI3,
SLC2A5, C5AR2, MTHFD2, SIGLEC11, TLR2, LAT2, SLC38A2, TENT4A, COLGALT1, MRPS16, PRX, ALDH1A1, POLE, PSTPIP2, RBM47, DTD2, IL17RA, RBM6, ADA, ETV5, SLC11A1, PLA2G7, HESX1, SIGLEC16, JADE2,
MAFB, FAM167B, POU2F2, ARAP1, MAP3K13, LAIR1, JAK3, GTF2H3, HCLS1, SIGLEC10, RCOR1, NPFFR1, DMGDH, RUNX1, CHAC1, BMF, CCDC88B, PIM3
